# diaminohydroxyphosphoribosylaminopyrimidine deaminase activity

Organism: Saccharomyces cerevisiae S288C
Source: Gene Ontology annotations
Aspect: molecular function
Evidence codes: IBA biological aspect of ancestor; IEA electronic annotation; IMP mutant phenotype

Catalysis of the reaction: 2,5-diamino-6-hydroxy-4-(5-phosphoribosylamino)-pyrimidine + H2O + H+ = 5-amino-6-(5-phosphoribosylamino)uracil + NH4.

Genes annotated directly (2):
- FCY1 (cytosine deaminase): enables, IBA
- RIB2 (bifunctional DRAP deaminase/tRNA pseudouridine synthase RIB2): enables, IMP PMID:4555411; IEA

Identifier: GO:0008835
Synonyms: 2,5-diamino-6-(ribosylamino)-4(3H)-pyrimidinone 5'-phosphate deaminase activity
Parent terms: is a hydrolase activity, acting on carbon-nitrogen (but not peptide) bonds, in cyclic amidines; is a deaminase activity
